Transcription factor: KLF14 (KLF transcription factor 14)
Species: Homo sapiens
Database: ChEA3 tissue library, skin
Content: genes co-expressed with the factor in samples of this tissue

Co-expressed genes (300):
VPS37D, RP11-59O2.1, AC093166.3, ALG1L14P, GCKR, KRT18P61, SH3RF3, OR10A5, RP11-486O13.5, E2F4P1, OR10V1, SMARCE1P4, AC079767.3, RP11-343C2.7, CHCHD2P7, RAC1P4, LYSMD4, RPS15AP10, NEK2P2, AC005019.2, GALK1, BP-2171C21.4, RP3-432I18.1, SUB1P4, RP11-809H16.3,
TIMP1, RPL29P32, NFATC4, GGN, IGFLR1, CFAP410, RPL29P19, RP11-12D5.3, USP9YP21, AL590762.10, RP11-349N19.2, H1-9P, CYP2E1, RP11-480I12.2, ZNF775, WDR88, CTC-463N11.1, CLTCL1, CYCSP51, RP11-183C12.1, PSMD7, RBM22P13, RP11-463M14.1, MCRIP1, CTD-2554C21.1,
FIBCD1, GOLGA6L10, CTD-2503O16.1, CDC20, RPL7P28, RP5-1077B9.5, SLC38A12, RP11-758G22.1, TCF3P1, FAM50A, SERP2, RP11-250H24.6, NHERF2, WDR54, C1GALT1C1L, BMPER, ACTR1A, UBALD2, ATP6V0E2, GARIN1B, RP1-101G11.2, CTD-2298J14.1, CDIPT, RP4-635A23.4, BCRP4,
CFAP119, MYO1C, TMEM109, OR2B6, RP11-139K1.2, IGFBP4, TEX261, SYDE1, TMUB2, LARP6, BPGM, SETD6, RAB3IL1, ATRIP, AC007881.4, ROM1, MXRA7, TTC7A, CBLN3, PEA15, CAVIN1, PODNL1, MRGPRF, RTL8C, CTD-2206G10.2,
NUMBL, SHB, AP2S1, BCORL1, RAB34, SURF4, NUP54, PRRX2, RPL12P28, EVA1B, MYL9, RETREG2, TSPAN4, CYB5R3, RHEB, AC008280.3, PRKACA, TNFSF12, KANK2, LOXL1, VASN, RP5-1099D15.1, MXRA8, NUDT1, TPM2,
MRC2, TGIF1P1, RAC1, NUCB1, CUEDC1, LAMB2, PLIN3, FKBP10, SAP30, H3P41, ZYX, AC004069.1, RPA2P2, EFEMP2, VPS18, PHF1, ADGRA2, COL6A2, UBTD1, FLNC, SHISA5, THY1, CSF1, RP11-178L8.4, TRIR,
WNT5B, ARHGEF25, RASSF1, CNTNAP1, AC005740.4, LMF2, LRFN4, RPSAP19, CD320, FAM20C, GHDC, RP11-67P15.1, CHCHD10, VOPP1, TUBA3D, RWDD1, CLIP2, CD79B, ZNF454, COL6A1, AEBP1, ARL2BPP6, S100A4, TWIST2, CKAP4,
CREB3L1, EMP3, HSPB6, IGFBP3, TRIOBP, EMILIN1, STX5, CLEC11A, SELENOM, RUVBL2, ISLR, ZNF579, NUTF2P2, PODN, CD248, LASP1, RCN3, GYPE, C11orf24, AP000344.4, OR2AI1P, CCDC85B, CDC25B, SECTM1, YWHAH,
EHD2, PLOD3, GPS2, OXLD1, ZCCHC24, ADRA2A, CD151, C19orf53, PKN1, IFNA6, MTSS2, ANXA6, NLGN2, TMEM47, TOP3BP1, RPL17P3, PIP5K1C, KAZALD1, SCARF2, REEP2, CERCAM, SPTBN5, SRP54-AS1, SLC39A13, ENG,
CPB2, ADAM33, NIFK, C1DP2, SHISA4, HSFY4P, KRT8P47, PTOV1, PTMS, ZNF358, MBTPS1, MLLT1, GNA11, GJD3, NDN, CD81, SDF4, PDAP1, PCOLCE, LAMA4, PATE1, A4GALT, RP11-104G3.2, C1R, TMEM71,
COL1A1, ABL1, SOD3, GPR137, ZNF689, CDC16, SERPINH1, TGOLN2, CRTAP, FBLN2, TMEM200B, MTCH1, TMEM31, MAP1S, SIL1, PPP1R9B, TNFRSF1A, PFN1P10, RFNG, PCDHGC3, YIF1B, TMEM240, PLBD2, P3H3, PAOX,
NAGLU, FNDC8, CEMIP, FLOT1, RP11-158I3.1, GATA6, SCYL1, NTN1, TCIRG1, RARA, KIF7, ACTL10, MYDGF, ST6GALNAC6, P3H1, RECK, CPZ, AC006153.3, CXCL12, SRM, GRINA, MBD3, JDP2, SORBS3, LRP3
